Organism: Danio rerio
Source: FishEnrichr library Phenotype GeneRIF
Set type: genes linked to the term through PubMed papers that mention both

Genes (9):
jag1b nr4a2a fhl1b lepr ezh2 lepb jag2b sox9b lepa

Gene list: pancreas morphogenesis
